# ESPL1

Organism: Homo sapiens
Source: Enrichr library BioPlex 2017
Set type: proteins that physically interact with the named protein or belong to its complex
Resource: http://bioplex.hms.harvard.edu/

Genes (12):
CDC16, DNAJC7, FBXO4, FUZ, GATD1, GFOD1, IARS2, IL17RA, LYPD4, PTTG1, TENT5A, TULP2
